Transcription factor: ZIC2 (Zic family zinc finger 2)
Species: Homo sapiens
Database: ChEA3 tissue library, all tissues
Content: genes co-expressed with the factor in samples of this tissue

Co-expressed genes (300):
ZIC5, NR6A1, TERF1, SLC39A10, USP44, CRIPTO, ENAH, BCAT1, ANP32E, POLR3G, L1TD1, DNMT3A, ZNF286A, PTBP2, SKIL, CRIPTO3, SKIDA1, CNTNAP2, SINHCAF, CXADR, TRIM59, HELLS, LDHB, LSM12, PHC1,
PSIP1, EIF4E, BNIP3P9, SALL2, AASS, CSRP2, PSAT1, NLGN4X, AGO1, SLC16A1, RP11-240B13.2, CBX5, ADD2, ZFP42, SNRPN, ZNF121, MFAP2, MSH2, NAA15, SALL4, CNMD, XRCC5, CA14, C18orf54, AK4,
NASP, SLC7A3, MYH10, RP11-166O4.4, HMGB3, BAG4, PAICS, DCP2, FZD7, TCF7L1, ANKRD18CP, VRTN, H2AZ1, SEMA6A, SHISA2, SUMO1, WNK3, LRRN1, MORF4L1, NPM1, SSB, PSMB5, HSP90AB1, LARP7, HAUS1,
ZIC3, LIN28B, IDH1, TRIM71, GULP1, BEND3, ZNF423, TMTC3, BEX3, SERINC5, RBBP4, UGP2, IGDCC4, NANOG, TLK1, PAFAH1B2, CTC-359D24.3, DPPA4, EFNA5, HNRNPA1, MAD2L1, DNAJA2, SEPHS1, HMGB1, BARD1,
DEPDC1B, PARPBP, YWHAE, ELOVL6, SRSF3, RP11-255H23.2, WASF3, EIF2S3, LIN28A, OTX1, CHD7, LIX1, USP22, ABHD12B, VSIG10, SRP9, SET, CECR2, C13orf42, PPAT, JADE1, WNT3, TSPAN6, PTPRG, KPNA2,
ARID2, WNT8B, TMEM97, RPL39L, MRPL42, FKBP3, EEF1E1, QSER1, THRAP3, KNOP1, ACAT2, G3BP1, CCNG1, RAN, RBPMS2, SUMO2, TCF7L2, PRPF40A, CCDC138, SPINK8, MIS18A, IGF2BP1, HHLA1, MIR1915HG, DCLRE1C,
CYP2S1, NAP1L1, PIMREG, HNRNPH1, HNRNPA2B1, ZNF738, IGF2BP3, MAPK1IP1L, SNRPD1, RRP15, NUTF2, NUDT15, SFRP1, NAE1, MMS22L, CWC27, POU5F1B, FANCL, WDHD1, VANGL2, TET1, CD24, NANOGP8, GUCA1A, CHORDC1,
SAR1A, IL17RD, TMEM41B, PRDX3, ILF2, ANOS1, SDK2, BIRC5, OTX2, RBM25, SEMA3A, RP11-277E18.2, SKA3, FAM117B, ZNF521, MTA3, DCUN1D4, VASH2, HIP1, CCNB2, MEST, PSMA4, FGFR1, MTF2, CKS2,
PSMA3, ZNF93, DCAF13, NUP107, APELA, ZNF732, CDC123, AC022182.2, TBL1XR1, ADH5, DHX36, TIMCC, FANCD2, CDC25C, TCEAL8, HDAC2, DHX33, GINS2, KIF15, DNMT3B, PSMB6, SNRPF, TMEM33, ADAMTS19, HMGN5,
TGIF2, BLM, BCCIP, GINS1, KIF20B, GLI2, EXOSC8, UBE2G1, GABRB3, PSMA2, LRAT, ZNF281, CCNB1, HMGN3, RP11-144O23.8, KLHL23, SRRM1, SARNP, ZSCAN10, MRPL39, MGST1, STON2, ZNF814, ST6GALNAC3, PPP1CB,
CNIH4, GLMN, RAP2C, PRTG, CTD-2311M21.2, LOC102724560, TUB, RANBP17, CNOT9, SALL3, GTF2E1, CHEK1, HACD3, RFC4, CSNK2A1, TRIM45, CENPE, PDHB, MRPL22, PRDX2, TGIF1, TPI1, CACHD1, GPC4, COL4A6,
FLVCR1, THUMPD1, TRIM24, TCP1, SRSF10, BUB1, TCERG1, GLDC, GAN, GJC1, CKS1B, TGFBR1, PRDM14, GLI3, VRK1, CCDC160, DLGAP5, TOMM5, C17orf75, WTAP, GMNN, RP1-96H9.5, BPTF, CENPK, SSBP1
